Gene list: VCP
Organism: Homo sapiens
Source: Enrichr library BioPlex 2017
Set type: proteins that physically interact with the named protein or belong to its complex
Resource: http://bioplex.hms.harvard.edu/

Genes (13):
- ASPSCR1 (ASPSCR1 tether for SLC2A4, UBX domain containing)
- ATG9A (autophagy related 9A)
- ENTREP3 (endosomal transmembrane epsin interactor 3)
- NSFL1C (NSFL1 cofactor)
- PRKN (parkin RBR E3 ubiquitin protein ligase)
- SLC17A2 (solute carrier family 17 member 2)
- UBE4B (ubiquitination factor E4B)
- UBL7 (ubiquitin like 7)
- UBXN2A (UBX domain protein 2A)
- UBXN2B (UBX domain protein 2B)
- UBXN6 (UBX domain protein 6)
- VCF1 (VCP nuclear cofactor family member 1)
- VCPKMT (valosin containing protein lysine methyltransferase)
